# autosomal dominant nonsyndromic deafness 79

Organism: Saccharomyces cerevisiae S288C
Source: Alliance of Genome Resources disease annotations
Evidence codes: IEA electronic annotation

An autosomal dominant nonsyndromic deafness that has material basis in heterozygous mutation in the SCD5 gene on chromosome 4q21.22.

Associated genes (1):
- OLE1 (stearoyl-CoA 9-desaturase): implicated via orthology, IEA based on SCD5 (Hsa)

Identifier: DOID:0112160
Synonyms: autosomal dominant deafness 79; DFNA79; HEARING LOSS, AUTOSOMAL DOMINANT 79
Parent terms: is a autosomal dominant nonsyndromic deafness
